# PD228815

Organism: Homo sapiens
Source: Probes & Drugs

Targets (6):
- ALDH1A1 (aldehyde dehydrogenase 1 family member A1): biochemical pActivity 4.75
- AMPC: biochemical pActivity 4.55
- IMPA1 (inositol monophosphatase 1): biochemical pActivity 4.8
- MAPT (microtubule associated protein tau): biochemical pActivity 4.85
- NPSR1 (neuropeptide S receptor 1): biochemical pActivity 4.9
- RXFP1 (relaxin family peptide receptor 1): biochemical pActivity 5.1
